Organism: Schizosaccharomyces pombe
Source: Gene Ontology annotations
Aspect: biological process
Evidence codes: IBA biological aspect of ancestor; IDA direct assay

Genes annotated directly (4):
- cdc1 (DNA-directed DNA polymerase delta subunit Cdc1): involved in, IDA PMID:10704216
- cdc27 (DNA polymerase delta subunit Cdc27): involved in, IDA PMID:10704216; IBA
- cdc6 (DNA-directed DNA polymerase delta Cdc6): involved in, IDA PMID:10704216
- cdm1 (DNA polymerase delta subunit Cdm1): involved in, IDA PMID:10704216

GO term: DNA synthesis involved in UV-damage excision repair
Any DNA synthesis that is involved in UV-damage excision repair.
Identifier: GO:1904161
Synonyms: DNA synthesis involved in UV-damaged DNA endonuclease-dependent excision repair; DNA synthesis involved in UVDE-dependent excision repair; DNA synthesis involved in UVER
Parent terms: is a DNA synthesis involved in DNA repair; part of UV-damage excision repair
